# NEUROD2 (neuronal differentiation 2)

Organism: Homo sapiens
Source: ChEA3 tissue library, hematopoietic
Content: genes co-expressed with the factor in samples of this tissue

Co-expressed genes (300):
RPSAP48, CXCL14, GPM6A, NEUROD1, AC006509.7, BTBD9, HEPACAM, KCNJ2, RPS6KA6, PCDHGA10, BTBD7P1, RP11-113I24.1, SLITRK4, NCALD, SLITRK2, SPATA4, ZNF302, SLC60A2P1, NPM1P40, RAB12, LRTM1, CNNM2, CAMK2B, SOX11, NABP1,
KLLN, GABBR2, PLCE1, RP11-93O17.2, SINHCAFP3, PRRG3, FAM107A, EYA1, ZNF688, GJD2, RP11-179A10.2, LCMT2, SIX3, CELF4, RP11-38O23.4, SHOX, LPAR4, MAFF, RP13-93L13.2, MSR1, GMFB, MIXL1, NEDD4L, PDGFA, RP4-569D19.5,
FADS3, PPARA, SCYL3, LPIN3, EMP2, HNRNPA1P54, RP11-129I12.3, ZNF414, SEZ6, SDC3, RP11-44M6.3, TTC28, DMWD, RP11-628J14.1, MYO10, MSX1, BCDIN3D, ARID3A, AC087499.8, RP11-507A3.1, RP11-529J17.5, AC005042.1, AC006499.9, AC007322.5, AC008622.1,
AC008641.1, AC011380.1, AC012363.1, AC016734.1, AC018902.1, AC022210.1, AC026449.1, AC055866.1, AC069499.1, AC073130.2, AC091304.1, AC098784.1, AC104581.1, AC105009.1, AC126407.1, AL049872.1, AL138751.1, AL158839.1, AL356135.1, AP001888.1, CR759815.1, CR847794.1, CT476828.15, CT476828.7, CT476828.8,
CTD-2031P19.4, GU182354.5, GU182358.3, HCG19P, IGHD1-1, IGHD1-14, IGHD1-20, IGHD1-26, IGHD1-7, IGHD1OR15-1A, IGHD1OR15-1B, IGHD2-21, IGHD4-11, IGHD4-17, IGHD4-23, IGHD4-4, IGHD4OR15-4A, IGHD4OR15-4B, IGHD5-12, IGHD5-18, IGHD5-24, IGHD5-5, IGHD5OR15-5A, IGHD5OR15-5B, IGHD6-13,
IGHD6-19, IGHD6-25, IGHD6-6, IGHD7-27, IGHV1OR16-2, IGHVIII-22-2, KRT18P53, NMTRS-TGA3-1, RP1-66C13.2, RP11-145M9.2, RP11-157B13.10, RP11-23E10.5, RP11-324E6.8, RP11-395E19.5, RP11-432M8.4, RP11-435I10.6, RP11-467N20.8, RP11-552E4.4, RP6-166C19.17, RP6-166C19.18, RP6-166C19.20, RP6-166C19.23, RPL41P5, TRBD1, TRDD1,
TRDD2, TRDD3, TSPY16P, USP9YP22, USP9YP24, WI2-1043J20.1, GS1-388B5.8, FXYD6P3, RP11-627K11.5, RP11-17E15.1, AC087651.1, IGHVII-62-1, TSPY21P, RP11-483E23.12, RP11-536P16.11, CH17-184J24.5, AC063956.1, AC063956.2, RP11-105L10.1, CTD-2057D4.2, CT47A6, RP13-177J6.1, RP13-177J6.2, TSPY18P, TSPY19P,
TRAPPC2P9, ELOCP13, RP1-37N7.7, CTD-2579N5.4, RP11-42I10.3, RP11-380I20.2, RP11-485B17.12, KRTAP9-11P, CYP3A137P, RP5-1193P9.2, AC006335.10, CFAP251, CH17-223I5.7, GU182354.3, DUX4L12, AC010154.2, RP4-608O15.3, KRTAP5-14P, RP11-790L1.3, RP11-1236K1.11, AL135842.1, RP11-492L8.1, PRAMEF28P, AP000351.4, CTB-147N14.7,
KSR1P1, RP6-166C19.12, RP6-166C19.13, RP6-166C19.15, RP6-166C19.16, RP6-166C19.19, RP6-166C19.21, RP11-568A7.1, RPS27AP14, REXO1L4P, RP11-564H18.1, RP1-202I21.3, RP11-160K17.1, RP11-932O9.3, RP5-1014O16.9, SLC25A1P2, RP11-153F5.2, RP11-373F14.2, RP1-232L24.5, GU182353.5, PLA2G12AP2, ELOCP5, RP11-657G5.2, RP11-167H9.1, GU182355.5,
AC009947.2, ELOCP4, RP11-1437A8.7, RP11-23E10.7, RP1-138A5.2, RP5-901A4.5, RP11-726G23.8, AC137527.2, CTD-2194M22.1, RP11-700E23.3, ZNF557, USP9YP8, RP11-75A5.1, GU182352.6, RP1-209B9.2, RP11-144A16.4, AC004386.3, RP11-450H5.4, RP11-521D12.4, AGPAT5P1, RP1-107N3.2, AC007557.5, RP11-475F14.1, OR9G2P, RP11-14J16.1,
RP11-468N14.8, CTC-457E21.7, AC007274.5, SLC13A5, AC009518.3, RP11-148O7.2, RP3-393B19.1, MTCO3P46, TRIM60P10Y, RP13-359K18.1, RP11-37O16.8, RP11-121C1.1, AC006445.1, RBM22P7, CACNA1A, ELOCP17, TAAR7P, IGHVIII-25-1, RCC2P2, WBP1LP5, CRPP1, AC009121.1, MRPS17P3, HLA-DQB3, RP11-484M3.5,
HMGN1P34, RP4-667H12.4, RP11-510N19.3, HLA-N, CTD-2331H12.9, RP5-1021I20.7, DEFB117, AC007274.2, ELOCP11, ELOCP16, MTND5P22, IGHD2OR15-2A, IGHD2OR15-2B, RP11-366N18.2, MTND1P1, TSPY24P, CH17-184J24.3, CH17-184J24.4, CH17-220P3.1, CH17-220P3.2, CH17-220P3.3, IGKV3-34, HSPE1P24, REXO1L9P, GS1-388B5.6
